Organism: Homo sapiens
Source: Harmonizome dataset GO Biological Process Annotations 2015
Set type: biological process

Genes (9):
CD34, FOXC2, GJA1, GJA4, GJA5, KDR, PDGFB, PECAM1, SLC40A1

Gene list: endothelium development
The process whose specific outcome is the progression of an endothelium over time, from its formation to the mature structure. Endothelium refers to the layer of cells lining blood vessels, lymphatics, the heart, and serous cavities, and is derived from bone marrow or mesoderm. Corneal endothelium is a special case, derived from neural crest cells. (Gene Ontology, GO_0003158)
Link: http://amigo.geneontology.org/amigo/term/GO:0003158
